Relations of Homo sapiens QTRT2 in MSigDB transcription factor motif sets, through Pathway Commons

QTRT2 has its expression controlled by AR; MAX; MYC; MYOD1; REPIN1; TFAP4.